H1-6 (H1.6 linker histone, cluster member)
Mus musculus, TFLink, small- and large-scale evidence

Targets (144):
Tradd Elp5 Gnpat 4930544D05Rik Tex19.1 Cers1 Xrcc2 Rpf1 Eral1 Zfp750 Crtc2 Lurap1 Mvd Sumo2 Hus1 Hic1 Arhgef19 Epha2 Rnf222 Rapgef6 Cebpz Ykt6 Gm27029 Lkaaear1 Sema4a
Slc43a2 Abce1 Fa2h Ttc1 Arhgap27 Zfp1 Ca4 Piezo1 Esrp2 Sox15 Rundc1 Slc9a5 Prdx2 Erlin2 Rps6kb1 Nrp1 Sirt7 Nudt21 Aars1 Lsm4 Cep131 Capn1 Rbm34 Tmem235 Gins2
Mrpl32 Vps9d1 Pfas Fbxl8 Fdxr Aatk Kdm2b Ogfod1 Pierce2 Cntd1 Rad54l2 Dcp1a Mgat5b Zap70 Akap1 Prpf19 Mrpl45 Pitpnc1 Ptpn6 Bcl10 Smg8 Zfp276 Zcchc10 Unk Fam161b
Cnrip1 Crispld2 Cntnap1 Dhx16 Foxj1 Anapc10 Dmtn Mri1 Acsf2 Rnf135 Taco1 Itgb4 Map3k14 Arl5c Ubl7 Tmem97 Mettl16 Matn3 Cdkl2 Polm Mllt1 Psma2 Dusp26 Ndufaf7 Nptx1
Fasn Calr3 Limk2 Nipa2 Irf1 Pmpcb Plekhh3 Atxn7l3 Cfap20 Trmo Slc75a1 Ap1g1 Fam222b Gdf1 Pus10 Glra1 Ccpg1 Tubd1 Pex13 Dnajc1 Map3k7cl Ap2a1 Pgap1 Tnip1 Prmt7
Nr1d1 Hrob Stac2 Tspoap1 Ptges3l Acvrl1 Cfdp1 Sugp2 Ap2s1 Coa3 Gtf2b Rnaseh2a Ehmt2 Cpsf1 Nipal4 Cd34 Ca5a Gcdh Fosb
